Organism: Homo sapiens
Source: KEA3, ARCHS4.coexp library
Content: genes co-expressed with the kinase across public RNA-seq samples

Co-expressed genes (300):
ABCA7 ABTB1 ACRBP ACTR2 ADAM8 ADCY7 ADGRE1 ADGRE2 ADGRE5 AIF1 AKNA ALOX12 ALOX5 APBB1IP APOBR AQP10 ARAP1 ARHGAP25 ARHGAP30 ARHGAP4 ARHGAP45 ARHGAP6 ARHGAP9 ARHGDIB ARHGEF1
ARHGEF2 ARPC1B ARRB2 ATG16L2 ATP2A3 BANK1 BLK BMP2K CAT CAVIN2 CBFA2T3 CCDC69 CCDC88B CCND3 CCR1 CD180 CD19 CD22 CD226 CD37 CD53 CD68 CD74 CD79A CD79B
CD84 CFP CHST11 CIITA CLEC12A CLEC1B CMTM5 CNPY3 CORO1A CPPED1 CSF2RB CSK CTSS CXCR2P1 CYBA CYBB CYTH1 CYTH4 DAPP1 DENND3 DGKD DIAPH1 DOCK2 DOCK8 DOK1
DOK3 EFHD2 EHBP1L1 ELF1 ELF4 EMILIN2 EVI2B F13A1 FAM117A FAM78A FCER2 FCGR2B FCGR2C FCN1 FCRLA FERMT3 FES FGD2 FGR FLI1 FMNL1 FNBP1 GAPT GATA1 GFI1B
GMFG GMIP GNA15 GNAI2 GP1BA GP9 GPR55 GPSM3 GRAP2 GRB2 GRK2 GRK6 H2AC6 HACD4 HCK HCLS1 HK3 HLA-A HLA-DMA HLA-DMB HLA-DOA HLA-DPA1 HLA-DPB1 HLA-DQB1 HLA-DRA
HLA-DRB1 HLA-DRB3 HLA-E HSH2D HVCN1 ICAM3 IFI30 IL17RA IL4R IL6R INPP5D IRAG2 IRAK3 IRF5 IRF8 ITGA2B ITGA4 ITGAM ITGB2 JAK2 KCNAB2 KCNE3 KLF13 LAPTM5 LAT2
LCP1 LCP2 LGALS9 LILRA1 LILRA2 LILRB1 LILRB2 LILRB3 LIMD2 LIMS1 LMO2 LRRC25 LSP1 LST1 LY75 LYL1 LYN MACROH2A1 MAN2B1 MAP3K5 MAX MBNL1 MFNG MNDA MOB3A
MPEG1 MPP1 MS4A1 MSN MYO1F MYO1G MYO9B NADK NBEAL2 NCF1 NCF1B NCF1C NCF2 NCF4 NCKAP1L NCOA4 NFAM1 NFE2 NLRC4 NPL NRROS OAZ1 OSCAR P2RX1 PADI4
PARVG PAX5 PF4 PIK3AP1 PIK3CD PIK3CG PIK3R6 PILRA PLCB2 PLEK PLEKHA2 PLEKHO1 PLEKHO2 PPP1R18 PPP1R9B PPP6R1 PRAM1 PRKCB PRKCD PSD4 PSTPIP2 PTAFR PTCRA PTGS1 PTK2B
PTPN18 PTPN6 R3HDM4 RAB37 RAC2 RAPGEF1 RASA3 RASGRP2 RASGRP4 RASSF2 RCSD1 RELT RGS10 RGS18 RGS19 RHOG RIN3 RPS6KA1 RUFY1 SASH3 SELP SEPTIN6 SERPINB1 SH3BP1 SHKBP1
SIGLEC14 SIPA1 SIRPB1 SIRPB2 SKAP2 SLFN14 SMAP2 SNAP23 SPI1 SPN SRGN STAT5A STAT5B STAT6 STK10 STK40 STX11 STXBP2 SUSD1 SYK TAGLN2 TAL1 TALDO1 TBXAS1 TCIRG1
TFEB TGFB1 THEMIS2 TLN1 TLR6 TLR8 TMC6 TMEM140 TNFRSF1B TNFSF13 TREML1 TSPAN32 TSPAN33 TUBB1 TYK2 TYROBP UBA7 UNC13D UNC93B1 VASP VAV1 WAS WDFY4 WIPF1 XK

Kinase: BTK (Bruton tyrosine kinase)
